GO term: negative adaptation of signaling pathway
Species: Bos taurus
Database: Gene Ontology annotations
Description: The negative regulation of a signal transduction pathway in response to a stimulus upon prolonged exposure to that stimulus.
Identifier: GO:0022401
Synonyms: negative adaptation of signal transduction pathway; negative adaptation of signalling pathway
Parent terms: is a negative regulation of signal transduction; is a adaptation of signaling pathway
Child terms with annotated genes: desensitization of G protein-coupled receptor signaling pathway (11)
Aspect: biological process
Evidence codes: IEA electronic annotation

Genes annotated directly (1):
- ENTREP1 (endosomal transmembrane epsin interactor 1): involved in, IEA

Further genes annotated to more specific terms (11):
ARR3 ARRB1 ARRB2 DRD3 GRK1 GRK2 GRK3 GRK4 GRK6 GRK7 SAG
